GO term: regulation of CD4-positive, alpha-beta T cell activation
Species: Sus scrofa
Database: Gene Ontology annotations
Description: Any process that modulates the frequency, rate or extent of CD4-positive, alpha-beta T cell activation.
Identifier: GO:2000514
Parent terms: is a regulation of alpha-beta T cell activation
Regulates: regulates CD4-positive, alpha-beta T cell activation
Child terms with annotated genes: regulation of CD4-positive, alpha-beta T cell differentiation (25); negative regulation of CD4-positive, alpha-beta T cell activation (18); positive regulation of CD4-positive, alpha-beta T cell activation (14); regulation of CD4-positive, alpha-beta T cell proliferation (6); regulation of T-helper 2 cell activation (1)
Aspect: biological process
Evidence codes: IEA electronic annotation

Genes annotated directly (1):
- AGER (advanced glycosylation end-product specific receptor): involved in, IEA

Further genes annotated to more specific terms (32):
A0A8W4FF84, ANXA1, AP3B1, ARG2, ASCL2, BRD2, CBFB, CD274, CD69, CD81, EP300, FOXP3, IL18, IL2, IL23A, IL27, JAK3, KLHL25, LGALS9, LOXL3, MALT1, NFKBIZ, PRKCQ, RARA, RC3H1,
RC3H2, RUNX3, SMAD7, STAT5A, TBX21, XCL1, ZBTB7B
